# NONHSAG022757

Organism: Homo sapiens
Source: miEAA, NPInter mature

microRNAs (4):
hsa-miR-1306-3p, hsa-miR-218-1-3p, hsa-miR-223-3p, hsa-miR-7-2-3p
